GO term: negative regulation of cell volume
Species: Sus scrofa
Database: Gene Ontology annotations
Description: Any process that decreases cell volume.
Identifier: GO:0045794
Parent terms: is a cell volume homeostasis
Aspect: biological process
Evidence codes: IEA electronic annotation; IMP mutant phenotype

Genes annotated directly (3):
- CLCN3 (chloride voltage-gated channel 3): involved in, IEA
- P2RX7 (purinergic receptor P2X 7): involved in, IEA
- TRPV4 (transient receptor potential cation channel subfamily V member 4): involved in, IMP (occurs in chondrocyte; happens during cellular hypotonic response) PMID:19790068
